# SIN3A_ENCODE

Organism: Homo sapiens
Source: Enrichr library ENCODE and ChEA Consensus TFs from ChIP-X
Set type: target genes near binding peaks of a transcription factor in ChIP experiments

Genes (1131):
SNORA70, DCAF16, GPATCH11, H2BC5, RRP12, MIR7-3, SNORD68, DDIT4, MRPL18, TMEM175, TCP1, MPC2, MDN1, UTP23, TSR1, H1-2, FRG1, MFSD11, MIS18A, USP15, H2BC11, DDX19A, INTS12, PCNA-AS1, NEK2,
AMDHD2, INTS7, NSUN6, PPP1R7, ASPHD1, KPNA2, TRMT1, PAICS, TAF13, MIR4754, DNAI7, DOP1A, BANF1, MIR3912, MFSD1, BORCS5, BTBD10, PER2, MCM8, RSRC2, SGO2, JMJD6, TUBA1C, RBL2, KIF24,
MDH2, ZHX1, TERF2IP, TTI2, AURKA, HEATR5A, PSMC2, FBXO5, GIN1, ZFYVE1, TRMT61A, PLK1, RPS2, TRMT6, MARS2, ORC1, SNHG5, RRAGC, SLF1, SNORA78, TAF5, CNPPD1, RNPS1, BOD1, OGDH,
POLR3C, BLOC1S3, GEN1, DARS1, DCAF5, KIF23, ARHGAP1, ZNF142, SLC25A51, H2AC17, B3GAT3, SIRAL1, HADHA, CHTOP, PNO1, ROPN1L, NOP9, TOMM70, NDUFAF7, TTLL11, CEBPZ, GLS, EBNA1BP2, PASK, DSCC1,
GTF2B, DDX46, WARS1, ECE2, MIR3175, ANKHD1, SYNCRIP, ENOPH1, DDX20, HNRNPAB, SLC39A6, PIGW, ZNHIT2, PPP6R1, SDAD1, TACC3, RNF115, PPIB, PMS2, C12orf57, EMC3, CTU2, TOM1L2, SUV39H2, HNRNPU,
XRN1, GAR1, CEP55, CARS1, TMEM79, LIN54, HNRNPF, NUP54, CENPH, SNORD110, TSG101, PAK1IP1, MIR7-3HG, RPL4, CYB5R4, TARS1, GRWD1, MRPS16, HSPE1, MIR1292, CCNG2, TRAPPC6A, CCNB2, CTC1, RSL1D1,
RRS1, VASP, IER3, PPP1R13L, CFL1, CLCN7, FERRY3, EXOSC3, H4C5, ACOX3, DDAH2, GAK, ESF1, DUSP1, ATP6V1C1, EIF2B4, SIX5, HMGB2, DNAJC25, GCDH, ATF6, NPAS4, FANCM, CDCA5, ATP6V0D1,
SPATA33, SNHG9, MNT, ATP5MG, MATR3, NFX1, H2AC15, NARS1, SEC31A, PPIH, CRCP, H2BC21, TRIM8, KPNA1, UTP15, NUFIP1, STYXL1, HIF1A, MTERF3, AP4M1, GTPBP10, HARS1, PABPC1, SLC49A4, CCDC34,
LOC100506713, HTR5A, USP3, UBIAD1, HELLS, TP53, PHB2, AEN, MCM10, PDCD11, IK, RPLP1, SLC1A5, LZTFL1, SLC12A2, THADA, KNOP1, SAR1B, NXF1, ZNF451, TTF1, UGGT1, CHMP1A, THOC5, MRPL27,
SHCBP1, RAD17, UBALD2, SLC35A5, STK11IP, ANLN, BMS1, GPN1, TMEM203, URB1-DT, SUPT6H, SECISBP2L, SLC38A12, CDK1, VPS33A, SHQ1, LRRC57, RABEPK, CTNNB1, SRSF2, SLC39A11, BLOC1S1, LLPH, KMT5A, KIF18A,
BABAM2, DHRS1, WDPCP, DNAJB9, RNF166, TMEM87A, INO80, KLHL7, NUDT2, PDE12, BRD10, EIF2B1, VGF, ACADSB, CCDC191, CFAP57, POLR3G, ABT1, SPAG9, DNAJC25-GNG10, MFAP3, TRMT61B, RNASEK, KIF20A, ABCE1,
DIAPH1, CWC25, KIAA0586, COX10, HJURP, BYSL, POR, MINDY2, RRM2, SRSF7, HBP1, PARP3, POLD3, SESN1, GOLT1B, DHX37, TRAF4, ATP5MK, VPS11, TMEM18, MATCAP1, AIMP2, RNF121, ANAPC10, SLC25A46,
MIPEP, GANC, VPS50, ADAT2, PWP1, COX11, RBM39, H2BC12, CDC6, ID2, CSNK1G1, SUPT5H, ID1, NACC1, HNRNPDL, METTL1, DNAAF10, PCOTH, ORC6, RNF25, ALDOA, TRAPPC12, C6orf52, YWHAE, NAA38,
CFAP210, CENPP, FOXJ1, WDR55, LYAR, HGS, NPM1, PRKDC, JPT1, IARS1, ARL3, SNORD50A, HNRNPK, SRFBP1, ARF4, LONP2, SAXO2, H2AC11, TMEM186, SLC2A1, USP2, HMGB1, ANKRA2, ZSWIM8, SNORA61,
IFT56, VTA1, STAT1, CIDECP1, MASTL, PHB1, MTHFR, GNPTG, C19orf48P, NRAS, MARCHF8, CLCN6, WDR3, PBRM1, COG7, OSER1, IQCH, POLE, EME1, APEX1, RAP2B, LOC652276, MATCAP2, SCLT1, DRC3,
RIOK1, CASKIN2, HERC1, CDC37, USP20, CENPU, GALK2, EIPR1, EXTL2, POLR2K, CRKL, PKM, PFAS, TSR3, BAZ2A, SERBP1, UTP4, U2AF1L4, RRP15, CARF, MYBBP1A, ZC3H10, MTF2, BCS1L, NAGK,
KDM7A, POC5, GSTCD, TRMT13, NGRN, CDC14A, HAUS2, TXNDC9, ERCC6L2, LYRM4, DVL2, FBXW9, CYB5D1, ANKRD37, RPIA, RSAD1, ZNF367, SNAP25, MXD1, KMT2E, S100PBP, RTF1, SOCS4, WDHD1, AAGAB,
CENPF, FOSB, GARS1, TIMM10, AP5Z1, DDIAS, E2F8, CIP2A, QTRT2, EIF5B, SNORA21, ERCC5, TAF12, CD68, UBR5, EEF1AKMT3, ACTR6, WIPI1, TAF9, KAT2B, ZNRD2, TBC1D15, HEATR1, DDX18, DDIT3,
NAT10, ZSCAN2, SMG5, XKR7, HNRNPH3, COPA, XPO5, VMP1, CCNE2, PPRC1, CENPQ, ENDOV, HEXA, RRP9, GTF2H1, FKBP1A, H2AC20, CNOT4, PEX16, CKAP2L, RETREG2, TOMM5, TSPAN4, SNRNP200, H2BC15,
VPS26B, NAT9, TEN1, TGOLN2, H2AC6, ZFYVE26, MTIF2, COPS2, DIMT1, CENPW, MRPL57, ILK, PTRH2, NUF2, ARMC1, AP4E1, H2AZ1, USPL1, GPATCH1, HERPUD1, AREL1, DNAJC24, TPX2, RPL10A, RPLP0,
SLC7A11, UTP25, IMMT, DXO, ARB2A, NCAPH, SYNJ1, CDC123, RAD1, MRE11, AFG2A, DDX41, CFAP61, NEU1, SLC12A9, KARS1, NASP, DNAAF4-CCPG1, FAM174A, NAA40, MRPL51, NUDCD2, TTC9C, SLC30A7, EIF2B3,
RNASEK-C17orf49, BUB1, LRRC59, FBF1, SNRPF, BTG1, NOL10, SASS6, H3C10, SLBP, RNF40, EIF4A3, UEVLD, METAP1D, IGF2BP3, FBXW8, BMS1P4, MTFR2, ATP6V1H, SLC38A2, HIGD2A, POLR1C, CMSS1, EDC3, SPEF1,
USP30, EXOSC5, DDX5, ZGRF1, YARS1, PDK1, BICDL1, CEP95, BRD9, EEF1D, TBP, FAM114A2, VPS53, POLH, ATP6V1D, URM1, CPEB4, H2BC4, GRN, MAN2C1, DCAF13, BLZF1, VPS35, MYO9B, GPAM,
GNS, ZBTB10, STK36, TIMM9, KLHL12, GDAP2, RNMT, ETFRF1, FAM222A, TLCD1, SNHG4, PUS1, TOB1, CCT4, NAGPA, NCSTN, NCAPD3, RPS27L, HAGH, GSPT1, INPP5K, NME1, SNRPA1, ACTR2, CEP63,
ARL8B, BFAR, PPIL1, SLC3A2, RAD51, TAF11, NDOR1, AZIN1, MIR22HG, AAMDC, DNAJC9-AS1, ATAD2, CCDC86, PDAP1, SLC25A32, WDR12, SLC30A6, ACOX1, MIS18BP1, SPNS1, PRPF38A, HSPBAP1, FOXO3, FASTKD4, BUD31,
H1-4, AURKB, NDUFAF1, SLC38A7, CCDC146, SSBP1, EFL1, CDK12, PPAT, RNU12, H4C11, SNORA67, GTF2A1, MCEE, RARS2, SCRT1, BDP1, TRIP4, PACRGL, CHTF8, VMA22, ZBTB49, CLTC, DHX33, NOC4L,
PRKAG1, HPCA, WRAP53, ACTG1, SART1, TRIP12, STK40, CYB5D2, AMD1, PRR11, STAT3, DYNC2I1, DBF4, CNST, EIF1AD, NDUFA2, COQ4, TRAF7, AGFG2, POLQ, TOB2, MED20, CCT7, RNASEH1, PEX12,
RPL41, MBTD1, LAMTOR5, SF3B6, DENR, SLC25A14, NOP16, VPS18, H2AC21, SEZ6L2, AKIRIN2, ECSIT, PSME3, UBN2, GADD45A, TAF1D, KAT6A, MRPL30, BRIX1, MOK, H2AC4, HEXA-AS1, CAD, GTSE1, PIMREG,
DPAGT1, NEAT1, KLHL18, BKGD, CAGE1, NOP14, GNL3, SLC25A40, RCCD1, SNORD12C, SNAPC5, PHIP, RAD51AP1, LOC389247, RSF1, H2AC12, FKBP3, CTSA, DTL, CDK7, NSA2, TAX1BP1, SACK1D, TRAPPC6B, PHOSPHO2,
FUBP1, MCM3, UTP18, RABL2A, ZZEF1, POLR1G, COQ6, PHLDA1, IMP4, DNAAF8, NME7, KCTD5, MAPK8IP2, STMN3, CSTF1, G6PC3, ANAPC5, PBK, PEX19, SHPK, IKZF5, BUB1B, TMEM129, MRPL43, EIF2S1,
RPL13, WEE1, ARRDC3, ZBED11, SNRPD2, BRMS1, GFM1, HECTD3, ZNF408, FOSL1, SFXN2, CCNB1, CCDC25, DDX21, NEURL2, HEATR5B, DCTN5, PUM3, URB1, RIOK3, MDM2, LDLR, CENPL, SLF2, HNRNPUL2,
GABARAP, NBR2, SGO1, EEF1A1, DPY19L4, TSEN54, RMI1, FARSB, NUDT6, KIF15, SPRED2, DCAF4, FAHD1, RBM19, XPO1, BIRC5, H4C2, SUPV3L1, POLDIP3, ZWILCH, RGL2, DNAJC9, DPH1, AHCTF1, UBL5,
KIF18B, IFT46, SNHG1, KLHL20, GLOD4, CCNA2, NDRG1, PRCP, RPF2, CEP57L1, NOCT, GPALPP1, TFB2M, ZFP91, LAMP1, NAPA, PXMP2, UHRF2, TBL3, CKS2, AP3D1, DNAJC2, HSPH1, PRPF31, FOXJ3,
CALM2, LMNB1, PIGA, MCM7, DNTTIP1, UROD, ANAPC13, LSG1, IQGAP3, RCC2, PRDX1, NOP2, ZNF688, H2BC17, NARF, NFE2L2, GAPDH, PLK4, SMC3, MRM3, ADPGK, FAM161B, CDCA8, LIG3, RPL23,
CCDC85B, PTDSS1, RNF44, SIRT3, RFC5, OSGEP, EXO1, TIGD5, SNX17, SMC6, RPS7, RIMOC1, TBC1D22A, NLE1, WDR74, DBR1, SNORA64, THOC6, TRMT44, COPE, HSPD1, ESCO2, RSBN1L, IREB2, SNORD49A,
YIF1A, METTL15, SETD1B, BLM, ZNF622, ZNF497, CLK1, UBA52, SDF2, FBXL20, KIF11, SAP30, KNTC1, ULK1, DCAF10, RPL30, RPL24, HCFC2, KDM5B, JUNB, BLCAP, RPUSD4, HPS5, KIAA0825, ZFPL1,
PRPF19, HMGN2, WDR81, WDR25, GALE, WDR43, HARS2, YME1L1, NUDCD3, MCM4, FCF1, DNAJC16, TFIP11, RGS5, INKA2, NOP56, SCRIB, ABCB6, SKA2, E2F3, CEBPB, ATR, FARS2, HMMR, SURF6,
FANCD2, SLC35H1, ANKRD42, ATIC, MAD2L1, VPS45, IQCK, CTNS, CLASP1, SNORD49B, POLG2, TRIP13, ING2, PRADC1, OAZ1, RRP8, GRK4, PC, POLR2L, CENPE, MIMS1, NOL6, ZFC3H1, ATG3, HNRNPD,
SNORD18A, FBXO32, PMM2, EMG1, RPL37, BZW1, TAF1A, MDH1, NOP58, TMED2, FLAD1, YIPF3, ATOSA, WDR26, DCAF6, COMMD4, MRPS2, WDR27, SKA3, WDR75, NSMCE2, FBXO36, HIVEP1, VPS72, QPCTL,
NDUFAF5, PPP4R3B, TRUB2, ANKS3, ORC3, PSMD14, S100A13, WASHC5, SLC50A1, METTL23, NIFK, PALB2, DDX51, SYF2, SNORD50B, ZNF778, ALG3, WDR4, RPS5, TAF5L, BRD8, CREBRF, VAC14, TUBA1B, SMC4,
RBM28, SGSM2, HAUS8, RECQL, IPO4, KIAA1143, MRPL44, GFM2, SQLE, SEC11A, CDC25C, CDC20, MYC, NCAPG, SCFD2, PSMB1, DUSP10, UNG, SEC14L1, RAD9A, MIR425, BCKDHA, MMUT, GPATCH4, CD164,
SPRYD4, MACO1, CLSPN, RBKS, FAF1, H2AX, ULK4, FBXO22, ADAT1, CHMP1B, IFT38, MBLAC2, KIF9, CDK11B, HSPA9, CDK4, MRPS21, RWDD1, TMEM179B, GPATCH3, EIF4A1, MPHOSPH10, CPLX2, UTP20, PAXBP1,
H4C3, PNPT1, DZIP3, MYO19, NCAPD2, WDR36, ABCB8, THAP2, LPIN1, EEF2, DDX55, DUT, RBM34, TFPT, GTF2H3, TFAP4, POLR3D, LNPEP, MRPS23, QTRT1, QRICH1, MIR3193, NOLC1, C9orf78, SLC25A16,
NUP35, RNU11, RMND1, ARL16, ANKS1A, MED28, PARP2, KIF20B, NOL8, TAF3, SLC25A38, NUDT5, HSP90AB1, TOR1A, PSENEN, HADHB, DDX49, URB2, DARS2, LARP7, PEX3, RNU4ATAC, KIF2C, SIRT1, DLGAP5,
MITD1, PIGG, BARHL1, XRN2, STXBP4, TFRC, HES1, CITED2, SKIC8, H3C2, ELP2, PEBP1, LDHA, NR1D1, NEMP1, CCDC121, SNRPC, RPPH1, MIR22, COMMD9, ANKRD49, CDC25A, UBC, OGT, MTHFD2,
PSMD13, SMIM5, TTC27, DPH2, ALMS1, BRCA1
